Regulator: Sox2 (SRY (sex determining region Y)-box 2)
Species: Mus musculus
Database: RegNetwork

Targets (144):
- Cdyl (chromodomain protein, Y chromosome-like)
- Nacc1 (nucleus accumbens associated 1, BEN and BTB (POZ) domain containing)
- Clip3 (CAP-GLY domain containing linker protein 3)
- Hoxa5 (homeobox A5)
- Mta1 (metastasis associated 1)
- mmu-miR-340-3p
- Mtrex (Mtr4 exosome RNA helicase)
- Lin28a (lin-28 homolog A)
- mmu-miR-125b-1-3p
- Slco5a1 (solute carrier organic anion transporter family, member 5A1)
- Gdap10 (ganglioside-induced differentiation-associated-protein 10)
- Slc4a11 (solute carrier family 4, sodium bicarbonate transporter-like, member 11)
- Xpo4 (exportin 4)
- Sox5 (SRY (sex determining region Y)-box 5)
- Arid1a (AT-rich interaction domain 1A)
- Sin3a (SIN3 transcription regulator family member A)
- mmu-miR-150-3p
- Mir706 (microRNA 706)
- mmu-miR-365-3p
- Lax1 (lymphocyte transmembrane adaptor 1)
- 9430041J12Rik (RIKEN cDNA 9430041J12 gene)
- Rbbp4 (retinoblastoma binding protein 4, chromatin remodeling factor)
- Lefty1 (left right determination factor 1)
- Zfp24 (zinc finger protein 24)
- Sall3 (spalt like transcription factor 3)
- Cux1 (cut-like homeobox 1)
- Zyg11a (zyg-11 family member A, cell cycle regulator)
- Sall1 (spalt like transcription factor 1)
- Alx4 (aristaless-like homeobox 4)
- Etfrf1 (electron transfer flavoprotein regulatory factor 1)
- Smad3 (SMAD family member 3)
- Smarcc2 (SWI/SNF related BAF chromatin remodeling complex subunit C2)
- Rbbp7 (retinoblastoma binding protein 7, chromatin remodeling factor)
- Slc16a6 (solute carrier family 16 (monocarboxylic acid transporters), member 6)
- Etv1 (ets variant 1)
- mmu-miR-150-5p
- Clca4a (chloride channel accessory 4A)
- Ssr2 (signal sequence receptor, beta)
- mmu-miR-5625-5p
- Sumo1 (small ubiquitin-like modifier 1)
- Sirpa (signal-regulatory protein alpha)
- Fgf10 (fibroblast growth factor 10)
- Mir124-2hg (Mir124-2 host gene (non-protein coding))
- Atoh1 (atonal bHLH transcription factor 1)
- Tbl1xr1 (Tbl1x/y related 1)
- Tmc5 (transmembrane channel-like gene family 5)
- Hdac1 (histone deacetylase 1)
- Pax6 (paired box 6)
- Sall4 (spalt like transcription factor 4)
- Nrarp (Notch-regulated ankyrin repeat protein)
- Rif1 (replication timing regulatory factor 1)
- Srrm4 (serine/arginine repetitive matrix 4)
- Ubc (ubiquitin C)
- Gli3 (GLI-Kruppel family member GLI3)
- mmu-miR-5625-3p
- Jam2 (junction adhesion molecule 2)
- mmu-miR-509-5p
- Ndn (necdin, MAGE family member)
- Zscan10 (zinc finger and SCAN domain containing 10)
- Sox2 (SRY (sex determining region Y)-box 2)
- Spp1 (secreted phosphoprotein 1)
- mmu-miR-509-3p
- Sae1 (SUMO1 activating enzyme subunit 1)
- Hs6st2 (heparan sulfate 6-O-sulfotransferase 2)
- Jag1 (jagged 1)
- Pdlim1 (PDZ and LIM domain 1 (elfin))
- Pakap (paralemmin A kinase anchor protein)
- Rad23b (RAD23 homolog B, nucleotide excision repair protein)
- Tulp3 (TUB like protein 3)
- Rad21 (RAD21 cohesin complex component)
- Pla2g1b (phospholipase A2, group IB, pancreas)
- Smarcc1 (SWI/SNF related BAF chromatin remodeling complex subunit C1)
- Mir5128 (microRNA 5128)
- Dnaja2 (DnaJ heat shock protein family (Hsp40) member A2)
- Max (Max protein)
- Actl6a (actin-like 6A)
- mmu-miR-365-1-5p
- Ccar2 (cell cycle activator and apoptosis regulator 2)
- Reep3 (receptor accessory protein 3)
- Nanog (Nanog homeobox)
- Dll1 (delta like canonical Notch ligand 1)
- Ctnnb1 (catenin beta 1)
- Gatad2a (GATA zinc finger domain containing 2A)
- Smarcb1 (SWI/SNF related BAF chromatin remodeling complex subunit B1)
- Nfib (nuclear factor I/B)
- Mir1962 (microRNA 1962)
- Shroom3 (shroom family member 3)
- Mbd3 (methyl-CpG binding domain protein 3)
- Twist1 (twist basic helix-loop-helix transcription factor 1)
- Ruvbl1 (RuvB-like AAA ATPase 1)
- Mta2 (metastasis-associated gene family, member 2)
- Chd7 (chromodomain helicase DNA binding protein 7)
- Gja1 (gap junction protein, alpha 1)
- Rbpj (recombination signal binding protein for immunoglobulin kappa J region)
- Vegfc (vascular endothelial growth factor C)
- 1700028I16Rik (RIKEN cDNA 1700028I16 gene)
- Ruvbl2 (RuvB-like AAA ATPase 2)
- Dnah8 (dynein, axonemal, heavy chain 8)
- Mcmdc2 (minichromosome maintenance domain containing 2)
- mmu-miR-335-3p
- Ctbp1 (C-terminal binding protein 1)
- Smim43 (small integral membrane protein 43)
- Mir5124a (microRNA 5124a)
- Rfx3 (regulatory factor X, 3 (influences HLA class II expression))
- Hes5 (hes family bHLH transcription factor 5)
- Mycn (Mycn proto-oncogene, bHLH transcription factor)
- Nid2 (nidogen 2)
- Hdac2 (histone deacetylase 2)
- Ttc39b (tetratricopeptide repeat domain 39B)
- Chd4 (chromodomain helicase DNA binding protein 4)
- Smarca5 (SNF2 related chromatin remodeling ATPase 5)
- Dnai7 (dynein axonemal intermediate chain 7)
- Fam169a (family with sequence similarity 169, member A)
- Gli2 (GLI-Kruppel family member GLI2)
- Mir6396 (microRNA 6396)
- Sash1 (SAM and SH3 domain containing 1)
- Eya1 (EYA transcriptional coactivator and phosphatase 1)
- Zfp64 (zinc finger protein 64)
- Rbmxl1 (RNA binding motif protein, X-linked like-1)
- Uba2 (ubiquitin-like modifier activating enzyme 2)
- Txlng (taxilin gamma)
- Notch1 (notch 1)
- Dock7 (dedicator of cytokinesis 7)
- mmu-miR-335-5p
- Helb (helicase (DNA) B)
- Erg (ETS transcription factor)
- S1pr2 (sphingosine-1-phosphate receptor 2)
- Muc1 (mucin 1, transmembrane)
- Mir466j (microRNA 466j)
- Ube2i (ubiquitin-conjugating enzyme E2I)
- Sall2 (spalt like transcription factor 2)
- Tcf7l1 (transcription factor 7 like 1 (T cell specific, HMG box))
- Tead1 (TEA domain family member 1)
- mmu-miR-340-5p
- Sox8 (SRY (sex determining region Y)-box 8)
- Pou5f1 (POU domain, class 5, transcription factor 1)
- Myef2 (myelin basic protein expression factor 2, repressor)
- mmu-miR-125b-5p
- Dido1 (death inducer-obliterator 1)
- Mir1951 (microRNA 1951)
- Hdac3 (histone deacetylase 3)
- Mir5136 (microRNA 5136)
- Six1 (sine oculis-related homeobox 1)
- Supt16 (SPT16, facilitates chromatin remodeling subunit)
